PD181256
Homo sapiens, Probes & Drugs

Targets (7):
- MMP12 (matrix metallopeptidase 12): biochemical pActivity 7.92
- MME (membrane metalloendopeptidase): biochemical pActivity 4.75
- ACE (angiotensin I converting enzyme): biochemical pActivity 4.09
- MMP13 (matrix metallopeptidase 13): biochemical pActivity 7.66
- MMP7 (matrix metallopeptidase 7): biochemical pActivity 5.96
- UTP25 (UTP25 small subunit processome component): biochemical pActivity 7.46
- MMP1 (matrix metallopeptidase 1): biochemical pActivity 6.96
